mirror movements 3
Danio rerio, Alliance of Genome Resources disease annotations

A congenital mirror movement disorder that has material basis in homozygous mutation in the DNAL4 gene on chromosome 22q13.

Identifier: DOID:0070639
Synonyms: MRMV3
Parent terms: is a autosomal recessive disease; is a congenital mirror movement disorder; is a Dyskinesias
Evidence codes: IEA electronic annotation

Associated genes (2):
- dnal4a (dynein, axonemal, light chain 4a): implicated via orthology, IEA based on DNAL4 (Hsa)
- dnal4b (dynein, axonemal, light chain 4b): implicated via orthology, IEA based on DNAL4 (Hsa)
